Phenotype: Endocarditis
Species: Homo sapiens
Database: Human Phenotype Ontology gene annotations
Description: An inflammation of the endocardium, the inner layer of the heart, which usually involves the heart valves.
Identifier: HP:0100584
Parent terms: is a Abnormal endocardium morphology; is a Increased inflammatory response
Child terms with annotated genes: Bacterial endocarditis (3); Libman-Sacks lesions (1)

Genes with this phenotype in their diseases (17):
- MEFV (MEFV innate immunity regulator, pyrin): Behçet disease (ORPHA:117, occasional)
- CCR1 (C-C motif chemokine receptor 1): Behçet disease (ORPHA:117, occasional)
- IL12A-AS1 (IL12A antisense RNA 1): Behçet disease (ORPHA:117, occasional)
- STAT4 (signal transducer and activator of transcription 4): Behçet disease (ORPHA:117, occasional)
- ERAP1 (endoplasmic reticulum aminopeptidase 1): Behçet disease (ORPHA:117, occasional)
- IL10 (interleukin 10): Behçet disease (ORPHA:117, occasional)
- IL23R (interleukin 23 receptor): Behçet disease (ORPHA:117, occasional)
- TLR4 (toll like receptor 4): Behçet disease (ORPHA:117, occasional)
- KLRC4 (killer cell lectin like receptor C4): Behçet disease (ORPHA:117, occasional)
- FAS (Fas cell surface death receptor): Behçet disease (ORPHA:117, occasional)
- HLA-B (major histocompatibility complex, class I, B): Behçet disease (ORPHA:117, occasional)
- UBAC2 (UBA domain containing 2): Behçet disease (ORPHA:117, occasional)
- IL12A (interleukin 12A): Behçet disease (ORPHA:117, occasional)
- OTULIN (OTU deubiquitinase with linear linkage specificity): autoinflammation, panniculitis, and dermatosis syndrome, autosomal dominant (OMIM:621030, 1/1)
- C4A (complement C4A (Chido/Rodgers blood group)): Behçet disease (ORPHA:117, occasional)
- GGCX (gamma-glutamyl carboxylase): body skin hyperlaxity due to vitamin K-dependent coagulation factor deficiency (OMIM:610842, 1/1)
- IFNGR1 (interferon gamma receptor 1): Behçet disease (ORPHA:117, occasional)

Further genes annotated to more specific terms (4):
- GBA1 (glucosylceramidase beta 1)
- SPINK5 (serine peptidase inhibitor Kazal type 5)
- PRKAR1A (protein kinase cAMP-dependent type I regulatory subunit alpha)
- ADA2 (adenosine deaminase 2)
